Functional abnormality of male internal genitalia
Homo sapiens, DisGeNET, all sources

UMLS: C4025898
Class: Anatomical Abnormality

Score 0.1 to 0.3 (9):
- ELN (elastin)
- GTF2I (general transcription factor IIi)
- LIMK1 (LIM domain kinase 1)
- RFC2 (replication factor C subunit 2)
- AURKC (aurora kinase C)
- CLIP2 (CAP-Gly domain containing linker protein 2)
- BAZ1B (bromodomain adjacent to zinc finger domain 1B)
- GTF2IRD1 (GTF2I repeat domain containing 1)
- TBL2 (transducin beta like 2)
